# sabutoclax

Organism: Homo sapiens
Source: Probes & Drugs

Targets (4):
- MCL1 (MCL1 apoptosis regulator, BCL2 family member): biochemical pActivity 6.55
- BCL2A1 (BCL2 related protein A1): biochemical pActivity 6.21
- BCL2L1 (BCL2 like 1): biochemical pActivity 6.46
- BCL2 (BCL2 apoptosis regulator): biochemical pActivity 6.5
